positive regulation of glycogen biosynthetic process
Homo sapiens, Harmonizome dataset GO Biological Process Annotations 2015

Any process that activates or increases the frequency, rate or extent of the chemical reactions and pathways resulting in the formation of glycogen. (Gene Ontology, GO_0045725)

Link: http://amigo.geneontology.org/amigo/term/GO:0045725
Set type: biological process

Genes (15):
AKT1, AKT2, C1QTNF2, DYRK2, EPM2AIP1, GCK, IGF1, IGF2, INS, INSR, IRS1, IRS2, PPP1R3G, PTH, SORBS1
